Disease: Meckel syndrome 4
Species: Homo sapiens
Database: Rat Genome Database disease ontology annotations
Description: A Meckel syndrome that has material basis in an autosomal recessive mutation of the CEP290 gene on chromosome 12q21.32.
Identifier: DOID:0070118
Synonyms: Meckel-Gruber Syndrome, Type 4; Meckel syndrome type 4; MKS4
Parent terms: is a Meckel syndrome; is a polycystic kidney disease; is a polydactyly; is a Encephalocele
Evidence codes: EXP inferred from experiment; IAGP association of genotype and phenotype

Genes annotated directly (2):
- CEP290 (centrosomal protein 290): EXP from CTD; IAGP from ClinVar; IAGP from OMIM; 14 more
- TMEM218 (transmembrane protein 218): IAGP from ClinVar
